Disease: appendiceal neoplasm
Species: Saccharomyces cerevisiae S288C
Database: Alliance of Genome Resources disease annotations
Description: Tumors or cancer of the APPENDIX.
Identifier: DOID:11240
Synonyms: appendiceal neoplasms; appendix neoplasm; neoplasm of appendix
Parent terms: is a intestinal benign neoplasm; is a Cecal Neoplasms
Evidence codes: IEA electronic annotation

Associated genes (1):
- NAP1 (histone chaperone NAP1): marker via orthology, IEA based on NAP1L1 (Hsa)
